Organism: Homo sapiens
Source: Gene Ontology annotations
Aspect: biological process
Evidence codes: IBA biological aspect of ancestor; IDA direct assay; IEA electronic annotation; ISS sequence or structural similarity

Genes annotated directly (3):
- MID1IP1 (MID1 interacting protein 1): involved in, ISS; IBA
- THRSP (thyroid hormone responsive): involved in, ISS; IBA; IEA
- PCK1 (phosphoenolpyruvate carboxykinase 1): involved in, IDA PMID:32322062

Genes annotated directly: involved in, IEA (4):
- ABCA3 (ATP binding cassette subfamily A member 3)
- CARTPT (CART prepropeptide)
- SIRT1 (sirtuin 1)
- SIRT2 (sirtuin 2)

Further genes annotated to more specific terms (193):
ABCA2, ABCD1, ABCD2, ABCG1, ABCG4, ABHD6, ACADL, ACADVL, ACSL3, ADM, AKR1C3, AKT1, ANGPTL4, APOA4, APOA5, APOC1, APOC2, APOC3, APOE, AQP8, ASAH1, ASXL3, AVIL, AVP, AVPR1A,
BGLAP, BMP2, BMP5, BMP6, BRCA1, C3, CAPN2, CD74, CEACAM1, CES1, CGA, CHLSN, CHP1, CLCN2, CNEP1R1, COP1, CREB1, CREBL2, CTDNEP1, CYP7A1, DAB2, DCAF5, DGAT2, DGKH, DGKQ,
DKK3, DKKL1, EDN1, EDN2, EGR1, EIF6, ELOVL5, ENPP7, ERLIN1, ERLIN2, FABP3, FABP5, FAM120A, FAM120A2P, FANCD2OS, FBXW7, FGF1, FGF19, FGFR4, FSHB, GFI1, GGCX, GIP, GLTP, GNAI1,
GPER1, GPIHBP1, GPLD1, GPR146, GPRC6A, H6PD, HSD17B13, HTR2A, HTR2B, HTR2C, HULC, IFNG, IGFBP7, IL1B, INS, INSIG1, KAT2B, KAT5, KIF12, KLHL25, KPNB1, LDLR, LPCAT3, LPGAT1, LPIN1,
MAPK1, MARCHF6, MBTPS1, MBTPS2, MC2R, MFSD2A, MIR1-1, MIR132, MIR182, MIR185, MIR204, MIR206, MIR29B1, MIR30C1, MIR33A, MIR342, MIR548P, MIR766, MIR9-1, MIR96, MIR98, MLST8, MLXIPL, MTOR, NFKB1,
NME1, NR0B1, NR1D1, NR1H2, NR1H3, NR1H4, NR5A1, NR5A2, ORMDL1, ORMDL2, ORMDL3, PAQR3, PAQR4, PDGFA, PDGFB, PDK4, PIBF1, PITPNM1, PITPNM2, PLA2G3, PLA2G6, PLAA, PLCH2, PLIN5, POMC,
POR, PPARA, PRKAA1, PRKACA, PRKCD, PRMT3, PROX1, PTGS2, QKI, RAB38, RDH10, REST, RPTOR, SAMD8, SCAP, SCARB1, SCP2, SEC14L2, SGMS1, SIK1, SIRT3, SIRT4, SLC27A1, SLC45A3, SNAI1,
SNAI2, SORBS1, SPHK1, SPHK2, SREBF1, SREBF2, SRSF1, STAR, STARD4, TMX1, TNF, TRIB3, TSPO, UBR4, WDTC1, WNT4, XBP1, ZBTB20

GO term: regulation of lipid biosynthetic process
Any process that modulates the frequency, rate or extent of the chemical reactions and pathways resulting in the formation of lipids.
Identifier: GO:0046890
Synonyms: regulation of lipid anabolism; regulation of lipid biosynthesis; regulation of lipid formation; regulation of lipid synthesis; regulation of lipogenesis
Parent terms: is a regulation of biosynthetic process; is a regulation of lipid metabolic process
Regulates: regulates lipid biosynthetic process
Child terms with annotated genes: regulation of triglyceride biosynthetic process (22); regulation of fatty acid biosynthetic process (58); positive regulation of lipid biosynthetic process (106); regulation of steroid biosynthetic process (79); negative regulation of lipid biosynthetic process (67); regulation of phospholipid biosynthetic process (20); regulation of sphingolipid biosynthetic process (15); regulation of retinoic acid biosynthetic process (3); regulation of diacylglycerol biosynthetic process (1)
